Organism: Rattus norvegicus
Source: miEAA, miRWalk Pathways mature

microRNAs (7):
- rno-miR-132-3p
- rno-miR-338-3p
- rno-miR-290
- rno-miR-664-3p
- rno-miR-34a-5p
- rno-miR-292-5p
- rno-miR-125a-5p

microRNA set: P00004 Alzheimer disease presenilin pathway
